GO term: dihydroorotase activity
Species: Candida tropicalis MYA-3404
Database: Gene Ontology annotations
Description: Catalysis of the reaction: (S)-dihydroorotate + H2O = N-carbamoyl-L-aspartate + H+.
Identifier: GO:0004151
Parent terms: is a hydrolase activity, acting on carbon-nitrogen (but not peptide) bonds, in cyclic amides
Aspect: molecular function
Evidence codes: IEA electronic annotation

Genes annotated directly (1):
- URA4 (dihydroorotase): enables, IEA
